# trigeminal nerve mandibular division

Organism: Mus musculus
Source: Alliance of Genome Resources curated wild-type expression
Aspect: anatomical structure

Genes expressed here (14):
- Slc25a39 (solute carrier family 25, member 39): (TS23, RNA in situ) PMID:21267068
- Chst8 (carbohydrate sulfotransferase 8): (TS23, RNA in situ) PMID:21267068
- Zdhhc2 (zinc finger, DHHC domain containing 2): (TS23, RNA in situ) PMID:21267068
- Nefm (neurofilament, medium polypeptide): (TS21, immunohistochemistry) PMID:12541313; (TS20, immunohistochemistry) PMID:9390514; 3 more
- Ntrk2 (neurotrophic tyrosine kinase, receptor, type 2): (TS22, RNA in situ) PMID:2555172
- Ccl2 (C-C motif chemokine ligand 2): (TS23, RNA in situ) PMID:21267068
- Lyn (Lyn proto-oncogene, Src family tyrosine kinase): (TS20, immunohistochemistry)
- Lypd1 (Ly6/Plaur domain containing 1): (TS23, RNA in situ) PMID:21267068
- Lmo4 (LIM domain only 4): (TS27, RNA in situ) PMID:10512198
- Kcna1 (potassium voltage-gated channel, shaker-related subfamily, member 1): (TS22, RNA in situ) PMID:9671659; (TS22, immunohistochemistry) PMID:9671659
- Olfml2b (olfactomedin-like 2B): (TS23, RNA in situ) PMID:21267068
- Cntn2 (contactin 2): (TS21, immunohistochemistry) PMID:8089271
- Prph (peripherin): (TS26, immunohistochemistry) PMID:15604101; (TS22, immunohistochemistry) PMID:15604101; 5 more
- Zrsr2-ps1 (zinc finger (CCCH type), RNA binding motif and serine/arginine rich 2, pseudogene 1): (TS23, RNA in situ) PMID:21267068

Further genes annotated to more specific terms (2):
- Lrig2 (leucine-rich repeats and immunoglobulin-like domains 2)
- Hpse2 (heparanase 2)

Identifier: EMAPA:17798
Parent terms: part of trigeminal nerve
Child terms with annotated genes: trigeminal nerve lingual branch (3)
